GO0033033 negative regulation of myeloid cell apoptotic process
Rattus norvegicus, miEAA, miRWalk GO mature

microRNAs (3):
- rno-miR-16-5p
- rno-miR-15b-5p
- rno-miR-1-3p
